Disease: tubular adenocarcinoma
Species: Danio rerio
Database: Alliance of Genome Resources disease annotations
Description: An adenocarcinoma that derives from epithelial cells originating in glandular tissue. The tumor has branched angular tubules embedded in a loose fibrous stroma.
Identifier: DOID:4929
Synonyms: tubular adenocarcinomas; tubular carcinoma; tubular carcinomas
Parent terms: is a adenocarcinoma
Child terms with annotated genes: gastric tubular adenocarcinoma (2)
Evidence codes: IEA electronic annotation

Associated genes (2):
- zfhx3a (zinc finger homeobox 3a): marker via orthology, IEA based on ZFHX3 (Hsa)
- zfhx3b (zinc finger homeobox 3b): marker via orthology, IEA based on ZFHX3 (Hsa)

Further genes annotated to more specific terms (2):
- gli1 (GLI family zinc finger 1)
- smo (smoothened, frizzled class receptor)
